Organism: Homo sapiens
Source: Rat Genome Database disease ontology annotations
Evidence codes: EXP inferred from experiment; IAGP association of genotype and phenotype; IDA direct assay; IEA electronic annotation; IEP expression pattern; IMP mutant phenotype; ISO sequence orthology; ISS sequence or structural similarity

Genes annotated directly (311):
- A2M: IEA from GAD PMID:15118671
- ABCB1: EXP from CTD PMID:20080907
- ABCC2: EXP from CTD PMID:23897011
- ABCC3: EXP from CTD PMID:23897011
- ABCC4 (ATP binding cassette subfamily C member 4 (PEL blood group)): EXP from CTD PMID:23897011
- ABCC5: EXP from CTD PMID:23897011
- ABCG2: EXP from CTD PMID:23897011
- ACAN: EXP from CTD PMID:15292528 | disease progression, IEP PMID:16507130
- ACKR3: EXP from CTD PMID:19192274
- ACP5: IAGP from ClinVar PMID:28492532
- ADAMTS4: IEP PMID:11801682
- ADAMTS5: IEP PMID:11801682
- ADIPOQ (adiponectin, C1Q and collagen domain containing): EXP from CTD PMID:12833524; IEP PMID:21789720
- ADORA2A: EXP from CTD PMID:19192274
- ADRB3: IAGP PMID:12739037
- AFF3: EXP from CTD PMID:20453842
- AGER: EXP from CTD PMID:16385501; IEP PMID:20541603
- AHR: EXP from CTD PMID:18617548
- ALOX5: EXP from CTD PMID:12833524
- ANG: IEP PMID:12653852
- ANKRD55: EXP from CTD PMID:23143596
- ANXA3: EXP from CTD PMID:22446963
- APOA4: IEP PMID:20367977
- ARID5B (AT-rich interaction domain 5B): EXP from CTD PMID:22446963
- ATIC: EXP from CTD PMID:19193698
- AZGP1: ISO PMID:18372237
- B3GNT2: EXP from CTD PMID:22446963
- B3GNT9: EXP from CTD PMID:17379860
- BAIAP2L1: EXP from CTD PMID:17568789
- BCL2A1: EXP from CTD PMID:19192274
- BDKRB2: EXP from CTD PMID:12833524
- BGLAP: IDA PMID:22447331; IEP PMID:3488088
- BGN: EXP from CTD PMID:15292528
- BLK: EXP from CTD PMID:20453842
- BMP4: EXP from CTD PMID:20008919
- BMP6: EXP from CTD PMID:20008919
- BRIP1: IAGP from ClinVar PMID:16280053
- BTNL2: susceptibility, IAGP PMID:23364395
- C3: IEP PMID:7561187
- C4B: IAGP PMID:22076784
- CA1 (carbonic anhydrase 1): IDA PMID:12806141
- CA2: IDA PMID:12806141
- CALD1: EXP from CTD PMID:15292528
- CASP7: IEP PMID:18785314
- CAST: IDA PMID:7706496
- CAT: EXP from CTD PMID:22450443
- CAV2: EXP from CTD PMID:17379860
- CCL2: IEP PMID:20056091
- CCL21: EXP from CTD PMID:18794853
- CCL22: IEP PMID:19942450
- CCL8: EXP from CTD PMID:17568789
- CCN1 (cellular communication network factor 1): EXP from CTD PMID:19192274; IEP PMID:34031328
- CCN2 (cellular communication network factor 2): EXP from CTD PMID:19192274
- CCN6: IAGP from ClinVar PMID:10471507
- CCR1: IMP PMID:12860725
- CCR3: IEP PMID:19017998
- CCR4: IEP PMID:19942450; IEP PMID:25430645
- CCR5 (C-C motif chemokine receptor 5): resistance, IAGP PMID:16541097
- CCR6: EXP from CTD PMID:20453841
- CD2: EXP from CTD PMID:23143596
- CD244: EXP from CTD PMID:18794858; IAGP from ClinVar | susceptibility, IAGP from OMIM
- CD28: EXP from CTD PMID:19898481; IEP PMID:19075187
- CD3E: EXP from CTD PMID:12833524
- CD40: EXP from CTD PMID:18794853; IAGP PMID:20498205
- CD5: EXP from CTD PMID:23143596
- CD80: IEP PMID:22917707
- CD83: EXP from CTD PMID:22446963
- CDK6: EXP from CTD PMID:18794853
- CEBPB: IEP PMID:19248099
- CHI3L1: severity, IEP PMID:10461474
- CHRNA7: ISO PMID:31279484
- CHRNG: IAGP from ClinVar PMID:23261301
- CIITA: EXP from CTD; IAGP from ClinVar; IAGP from OMIM; 2 more | susceptibility, IAGP PMID:15821736
- CLEC12A: EXP from CTD PMID:17568789
- CLEC16A: IAGP PMID:19221398
- COL1A2: IAGP from ClinVar PMID:21520333
- COL2A1: EXP from CTD PMID:27028940
- COL4A1: IAGP from ClinVar PMID:25741868
- COL5A2: IAGP from ClinVar PMID:28492532
- COXFA4L2: EXP from CTD PMID:19192274
- CP: EXP from CTD PMID:26001728
- CRP: EXP from CTD PMID:1568518; IEP PMID:22173958; ISO PMID:22173958
- CSF2: EXP from CTD PMID:22446963
- CTLA4: EXP from CTD PMID:20453842
- CTSC: IAGP from ClinVar PMID:28492532
- CTSD: EXP from CTD PMID:12833524
- CX3CL1: IEP PMID:11465708
- CXCL10: EXP from CTD PMID:21811993
- CXCL2: EXP from CTD PMID:15292528
- CXCL6: EXP from CTD PMID:15292528
- CXCL8: EXP from CTD PMID:17379860
- CXCR3: EXP from CTD PMID:21811993; IEP PMID:19017998
- CXCR4: EXP from CTD PMID:19192274
- CYBB: EXP from CTD PMID:24313545
- DDIT4: EXP from CTD PMID:17379860
- DDX6: EXP from CTD PMID:23143596
- DHFR: EXP from CTD PMID:23897011
- DNASE1L3 (deoxyribonuclease 1L3): EXP from CTD PMID:23143596
- DNMT1: severity, IEP PMID:20937307
- DNMT3B: disease progression, IAGP PMID:19777235
- EDN1: treatment, IDA PMID:22249931
- ELN: IDA PMID:12643515
- ENO1: EXP from CTD PMID:19898480
- EPAS1 (endothelial PAS domain protein 1): IEP PMID:12823854
- ESCO2 (establishment of sister chromatid cohesion N-acetyltransferase 2): IEP PMID:36104638
- ESR2: severity, IAGP PMID:21523342
- F2: EXP from CTD PMID:26001728
- FAS (Fas cell surface death receptor): IEP PMID:12148596; IMP PMID:20875116 | susceptibility, IAGP PMID:23053964
- FASLG: EXP from CTD PMID:20008919
- FCGR1A: IEP PMID:16670289
- FCGR2A (Fc gamma receptor IIa): EXP from CTD PMID:20453842; IAGP PMID:12508778; IDA PMID:8254199
- FCGR3A: IAGP PMID:25154742; IEP PMID:15334114 | susceptibility, IAGP PMID:19019892
- FKBP5: EXP from CTD PMID:12833524
- FOXO3: IEP PMID:19435720
- FOXP3: EXP from CTD PMID:20476861
- FPGS: EXP from CTD PMID:23897011
- GART (phosphoribosylglycinamide formyltransferase, phosphoribosylglycinamide synthetase, phosphoribosylaminoimidazole synthetase): EXP from CTD PMID:23897011
- GATA3: EXP from CTD PMID:23143596
- GC: EXP from CTD PMID:3874814; IEP PMID:9548303
- GDF5: EXP from CTD PMID:18830904
- GGH: EXP from CTD PMID:23897011
- GIN1: EXP from CTD PMID:23143596
- GJB2: IAGP from ClinVar PMID:10376574
- GPRC5A: EXP from CTD PMID:17379860
- GRK2: EXP from CTD PMID:10094932; IEP PMID:10094932; ISO PMID:18662895
- GRK6: EXP from CTD PMID:10094932; IEP PMID:10094932; ISO PMID:18662895
- GSDME: EXP from CTD PMID:17379860
- GSTM1: IAGP PMID:16887863 | susceptibility, IAGP PMID:15940757; IAGP PMID:16870093
- GSTT1: IAGP PMID:20597111 | severity, IAGP PMID:19473562 | susceptibility, IAGP PMID:20401725
- HAPLN1: EXP from CTD PMID:17568789
- HCLS1: EXP from CTD PMID:12833524
- HDAC1: EXP from CTD PMID:32289289
- HFE: IAGP PMID:30651232
- HGF: disease progression, IEP PMID:24387171
- HIF1A (hypoxia inducible factor 1 subunit alpha): IEP PMID:12823854
- HLA-DPB1: EXP from CTD PMID:17956852
- HLA-DQA1: IAGP PMID:11454644; IAGP PMID:11482129
- HLA-DQA2 (major histocompatibility complex, class II, DQ alpha 2): EXP from CTD PMID:17568789
- HLA-DQB1: IAGP PMID:11454644
- HLA-DRB1: EXP from CTD PMID:19898480; IAGP PMID:11454644; IAGP PMID:18512783; 1 more | susceptibility, IAGP PMID:21246357
- HNRNPA2B1: severity, ISO PMID:18025202
- HOXD10: EXP from CTD PMID:17568789
- HOXD11: EXP from CTD PMID:17568789
- HOXD13: EXP from CTD PMID:17568789
- HSD11B1: EXP from CTD PMID:19192274
- HSP90AA1: IEP PMID:21417552 | treatment, ISO PMID:27277474
- HSPA4: IEP PMID:22047640
- HSPA5: IEP PMID:11315915
- HSPA9: IEP PMID:23739258
- HSPB1: IEP PMID:21417552
- HSPD1: IEP PMID:21417552
- IFNG (interferon gamma): EXP from CTD PMID:22450443; IEP PMID:22660635 | treatment, IDA PMID:1417133
- IGF2: IAGP PMID:19556211; IEP PMID:11247331
- IGFBP3 (insulin like growth factor binding protein 3): EXP from CTD PMID:17379860
- IKZF3: EXP from CTD PMID:23143596
- IL10: EXP from CTD PMID:22450443 | susceptibility, IAGP from OMIM
- IL13: IEP PMID:12051401
- IL17A: IEP PMID:22660635 | treatment, IMP PMID:20926833
- IL18: EXP from CTD PMID:16368150
- IL1A: IDA PMID:11192540 | severity, IEP PMID:8162643
- IL1B: EXP from CTD PMID:12566094; IEP PMID:22414257; IEP PMID:22660635
- IL1RN: EXP from CTD PMID:19192274; IDA PMID:19447938; ISO PMID:10637275
- IL2: IDA PMID:6421522
- IL20: IEP PMID:16947773
- IL21R: ISO PMID:19342640
- IL23A: EXP from CTD PMID:19192274
- IL23R: susceptibility, IAGP PMID:18647855
- IL2RA (interleukin 2 receptor subunit alpha): EXP from CTD PMID:20453842
- IL2RB: EXP from CTD PMID:20453842
- IL3: IAGP PMID:20018070
- IL4R: severity, IAGP PMID:24782180
- IL5: IEP PMID:22293286
- IL6: EXP from CTD PMID:19192274
- IL6R: EXP from CTD PMID:16729287
- IL6ST: EXP from CTD PMID:20453842; ISS from MouseDO
- IRAK1: EXP from CTD PMID:23143596
- IRF5: EXP from CTD PMID:20453842; IDA PMID:29352853; IDA PMID:29379122
- IRF8 (interferon regulatory factor 8): EXP from CTD PMID:23143596
- ITGA6: EXP from CTD PMID:17379860
- ITGAM: IAGP from ClinVar PMID:16199547
- ITPA: treatment, IAGP PMID:29441893
- JAK2: ISO PMID:21510883
- KAT2B: IEP PMID:36104638
- KIF5A: EXP from CTD PMID:23143596; IAGP PMID:21784728 | susceptibility, IAGP PMID:23378462
- KIT: IAGP from ClinVar PMID:25741868
- KMT2C: treatment, ISO PMID:33914205
- LCN2: EXP from CTD PMID:7554268
- LHX2: EXP from CTD PMID:17568789
- LPA: IEP PMID:21523363
- LRRK2: IEP PMID:17082220
- LY96: EXP from CTD PMID:17379860
- MAB21L2: EXP from CTD PMID:17568789
- MALAT1: IEP PMID:31472145
- MAN2B1: IAGP from ClinVar PMID:28492532
- MARCKS: EXP from CTD PMID:19192274
- MBD2: IEP PMID:20937307
- MBD4: susceptibility, IAGP PMID:20676650
- MDK: ISO PMID:15146411
- MGARP: EXP from CTD PMID:17568789
- MICA: IEP PMID:26327779
- MIF: EXP from CTD PMID:16872482
- MIR146A: IEP PMID:22660635; IEP PMID:31472145
- MIR23B: IEP PMID:22660635
- MMEL1: EXP from CTD PMID:23143596
- MMP1: IEP PMID:9972954
- MMP10 (matrix metallopeptidase 10): EXP from CTD PMID:19192274
- MMP12: EXP from CTD PMID:19192274
- MMP2: EXP from CTD PMID:16872482
- MMP3: IEP PMID:11796404; IEP PMID:7639798 | disease progression, IEP PMID:22314025
- MMP8: IEP PMID:15194590
- MMP9: IEP PMID:16406300
- MPO: EXP from CTD PMID:22450443; IAGP from ClinVar PMID:15108282
- MSH3: IAGP from ClinVar PMID:25741868
- MT-CO1: IAGP from ClinVar PMID:15647368
- MT-ND1: IAGP PMID:15987486
- MTHFR: EXP from CTD PMID:22104130; IAGP PMID:23685257
- MUC1: IEP PMID:26327779
- NCF1: EXP from CTD PMID:12833524 | induces, ISO PMID:21275845
- NCF2: EXP from CTD PMID:12833524; IAGP PMID:17897462
- NCF4: IAGP PMID:17897462
- NFKBIE: EXP from CTD PMID:22446963
- NFKBIL1: EXP from CTD; IAGP from ClinVar; IAGP PMID:12509789; 1 more | susceptibility, IAGP from OMIM
- NLRP3: IAGP from ClinVar PMID:11687797
- NOD2: IAGP from ClinVar PMID:11385576
- NOTCH4: IEP PMID:20132067
- NPSR1: IAGP PMID:20179762
- NR3C1: ISO PMID:18448865
- NR4A3: EXP from CTD PMID:19192274
- OPRM1: susceptibility, IAGP PMID:31309790
- PADI4: EXP from CTD PMID:23143596; IAGP from ClinVar
- PDGFB: IEP PMID:1708827
- PGF: IEP PMID:19180491
- PIK3R1: IEP PMID:31472145
- PLA2G7: IEP PMID:17326817
- PLAUR: IDA PMID:22011479
- PLB1: EXP from CTD PMID:24520335
- PLD4: EXP from CTD PMID:22446963
- PLEK: EXP from CTD PMID:12833524
- POLE: IAGP from ClinVar PMID:25741868; IAGP from ClinVar PMID:27701467; IAGP from ClinVar PMID:28492532
- PON1: EXP from CTD PMID:16055108
- POU3F1: EXP from CTD PMID:23143596
- PRDM1: EXP from CTD PMID:19898481
- PRKCQ: EXP from CTD PMID:18794853
- PRX: IAGP from ClinVar PMID:28492532
- PSG5 (pregnancy specific beta-1-glycoprotein 5): EXP from CTD PMID:17379860
- PTGS1: EXP from CTD PMID:15167967
- PTGS2: EXP from CTD PMID:11978490; IMP PMID:21905970
- PTK2: EXP from CTD PMID:12833524
- PTPN2: EXP from CTD PMID:22446963
- PTPN22: EXP from CTD PMID:19898480; IAGP PMID:15208781; IAGP PMID:21279993
- PTPRC: EXP from CTD PMID:20453842
- PXK: EXP from CTD PMID:20453842
- RAB8A: EXP from CTD PMID:12833524
- RAP2A: EXP from CTD PMID:12833524
- RASGRP1: EXP from CTD PMID:23143596
- RBPJ: EXP from CTD PMID:20453842
- RCAN1: EXP from CTD PMID:23143596
- REL: EXP from CTD PMID:19503088
- RGMB (repulsive guidance molecule BMP co-receptor b): EXP from CTD PMID:17568789
- RUNX1: EXP from CTD PMID:23143596; IAGP PMID:20018071
- RUNX2: EXP from CTD PMID:20008919
- RYR1: IAGP from ClinVar PMID:25741868
- SCN11A: IAGP from ClinVar PMID:28492532
- SCN4A: IAGP from ClinVar PMID:1310898
- SCN9A: IAGP from ClinVar PMID:28492532
- SEMA3C: IEP PMID:15077297
- SLC11A1 (solute carrier family 11 member 1): EXP from CTD PMID:16597321; IAGP PMID:10719815 | severity, IAGP PMID:12135431
- SLC22A4: EXP from CTD; IAGP from ClinVar; IAGP from ClinVar PMID:25741868; 1 more | susceptibility, IAGP from OMIM
- SLC25A12: EXP from CTD PMID:12833524
- SMS: EXP from CTD PMID:19192274
- SNHG14: EXP from CTD PMID:34529319
- SOD2: EXP from CTD PMID:12833524
- SPP1: IDA PMID:15761492
- SPRED2: EXP from CTD PMID:20453842
- ST6GALNAC5: EXP from CTD PMID:17379860
- STAT1: EXP from CTD PMID:12833524
- STAT3: IAGP PMID:22591296
- STAT4: EXP from CTD PMID:20453842
- STK11: IAGP from ClinVar PMID:25741868
- STS: EXP from CTD PMID:19192274
- TAB2: IEP PMID:22660635
- TAB3: IEP PMID:22660635
- TAGAP: EXP from CTD PMID:20453842
- TAP2 (transporter 2, ATP binding cassette subfamily B member): IAGP PMID:9645419
- TFPI2: EXP from CTD PMID:15292528
- THBD (thrombomodulin): IDA PMID:15700117
- TLE3: EXP from CTD PMID:23143596
- TLK2: IAGP from ClinVar PMID:28492532
- TLR1: IAGP from ClinVar PMID:32594150
- TLR2: EXP from CTD PMID:19192274
- TMPO: EXP from CTD PMID:12833524
- TNF: EXP from CTD PMID:12566094; IEP PMID:22660635; ISS from MouseDO | treatment, IAGP PMID:25311255; IMP PMID:12563673
- TNFAIP2 (TNF alpha induced protein 2): EXP from CTD PMID:19192274
- TNFAIP3 (TNF alpha induced protein 3): EXP from CTD PMID:18794853
- TNFRSF11B: EXP from CTD PMID:23333834
- TNFRSF14: EXP from CTD PMID:20453842
- TNFRSF1A: treatment, IAGP PMID:25311255
- TNFSF14: EXP from CTD PMID:20008919
- TRAF1: EXP from CTD PMID:18794853
- TRAF6: EXP from CTD PMID:20453842
- TREM1: treatment, ISO PMID:27049384
- TSC2: IAGP from ClinVar PMID:25741868
- TXNDC5: EXP from CTD PMID:23326410
- TXNIP: EXP from CTD PMID:19192274
- TYK2: EXP from CTD PMID:23143596
- TYMS: treatment, IAGP PMID:22763757
- TYROBP: treatment, ISO PMID:27049384
- VDR: IAGP PMID:21820934
- VEGFA: EXP from CTD PMID:16368150 | disease progression, IEP PMID:24387171
- VIM (vimentin): IDA PMID:21792832
- WHRN: IAGP from ClinVar PMID:21569298

Genes annotated directly: IAGP from ClinVar (5):
ASH1L, CHMP2B, HNRNPU, PADI2, SUPT20H

Genes annotated directly: ISS from MouseDO (4):
DNASE2, MMP14, ZAP70, ZFP36

Shown not to apply (8):
- VDR : no association, IAGP PMID:21820934
- CIITA : no association, IAGP PMID:16426246
- TNF : no association, IAGP PMID:25311255
- RUNX1 : no association, IAGP PMID:16821265; IAGP PMID:18087673; IAGP PMID:18328148
- PTPN22 : no association, IAGP PMID:21467606
- CCR5 : no association, IAGP PMID:17565662
- MBD4 : no association, IAGP PMID:22505706
- GRK5 (G protein-coupled receptor kinase 5): no association, IEP PMID:10094932; ISO PMID:18662895

Further genes annotated to more specific terms (171):
ACP3 ACRBP ADCY7 AIRE AKAP19 ALOX12 ANKRD9 AOPEP APOBEC3A APOE AQP9 AREG ASAP1 AVL9 B4GALT5 BDNF BEND2 BLTP3B BST2 BTG1 BTG3 C8B C9orf72 CAMSAP1 CCR7
CD14 CD40LG CD8B CLU CMTM2 CREM CTTN CXCL1 CXCR2 CYP19A1 CYP1A1 DAPK1 DDIT3 DDX3X DGKQ DUSP1 DUSP2 DUSP4 DYSF E2F1 EGF EGR1 ELF2 ETNK1 ETV6
FAM20A FAXDC2 FBN1 FCHSD2 FOS FOSB FOSL2 FOXP1 GADD45A GDNF GMPR GNG11 GP1BB GTF2I H2AC8 H2BC8 HBEGF HERPUD2 HMOX1 HNRNPH1 HSPA6 ICAM1 ID3 IDO1 IGF1R
IL12A IL4 IRAK1BP1 ITGA2B ITGB5 ITSN2 JMJD1C JUN KAT6B KCNJ15 KDM4C KIF11 KLF4 KRAS LACC1 LILRA5 LPP LTA MAD1L1 MAFF MAML2 MAP2 MAP3K14 MAPK1 MBL2
MEX3C MIR22HG MS4A4A MSN MTSS1 MUC16 MUC19 MUC5AC MYZAP NDEL1 NEAT1 NEFL NFKBIA NR4A2 NRG1 OLR1 OSM PACSIN2 PCYT1B PER1 PGM5 PHIP PIK3CA PLK2 PLOD2
PROS1 PTTG1 R3HDM2 RASGEF1B RBM47 REG1A RERE RHOBTB1 RNF103 RORC SATB1 SELP SH2D2A SH3BGRL2 SIK1 SIPA1L1 SLC22A16 SLC26A2 SLC2A3 SMAD3 ST14 STAB1 STIM1 TCF7L2 TFDP1
TFPI TGFB1 THBS1 TNFAIP6 TNFAIP8 TNFRSF10C TNFRSF13B TNFSF13B TNIK TNIP1 TRAF3IP2 TREML1 TTLL5 TUBB2A UBE2E1 UBE3C VIP WASF3 WWOX ZFAND3 ZFC3H1

Disease: rheumatoid arthritis
An arthritis that is an autoimmune disease which attacks healthy cells and tissue located in joint.
Identifier: DOID:7148
Synonyms: atrophic arthritis; RA; rheumatic arthritis or polyarthritis
Parent terms: is a rheumatic disease; is a primary immunodeficiency disease; is a arthritis
Child terms with annotated genes: Sjogren's syndrome (72); adult-onset Still's disease (2); systemic juvenile rheumatoid arthritis (159); Sjögren-Mikulicz Syndrome (1)
